Transcription factor: FOSL1 (FOS like 1, AP-1 transcription factor subunit)
Species: Homo sapiens
Database: ChEA3 tissue library, heart
Content: genes co-expressed with the factor in samples of this tissue

Co-expressed genes (299):
PLAUR MYC LIF SPHK1 CLCF1 CDKN1A TBC1D2 MMP19 PLK3 MYEOV PPP1R18 EPHA2 SACK1G LRRC8E TOX2 GCLM CD44 DCAF4 KCTD5 TNFRSF10B NRBF2 SPSB1 SERPINB8 NOCT CDC42EP2
STX1A SPRED3 NFKB2 TPBG NDEL1 IER3 ELOVL1 PVR XPO6 SERINC2 KCNN4 TMEM217 SH3BGRL3 HTATIP2 SH2D5 SH3RF1 IL6 DAGLB GCKR GDF15 AC098614.2 ITGA2 AP1S1 CXCL3 CHIC2
SBNO2 FNDC4 SLC20A1 FAM24B NGF SERPINE1 MYH9 SRXN1 EDA2R RNF6 TNFRSF10D SLC2A6 CCN1 ABC13-47488600E17.1 ANXA2 CSGALNACT2 RASA3 PLOD3 CCL2 PISD ICAM1 RND3 EDEM1 IRAK1 ELL
PNMA2 GFPT2 EMP3 SESN2 MT2A FCHSD1 DDIT3 CARS1 NOL6 QSOX1 TXNRD1 COL8A1 TNFAIP6 TICAM1 LRRC8A ANXA5 ASL AXL PLEKHN1 PNPLA6 GLA GGN ACOT7 TRIP6 TNFRSF12A
RALA C10orf55 S100A11 MEDAG UBE2Z S100A16 ATP8B1 ARC KCNS1 PTPN1 SLC25A43 TAC1 DKK1 BBC3 ITGA5 RGS7 TBC1D10A ERFE UCHL1 UTP25 NUMBL L1CAM MFSD2A CEP170B TFE3
PXDC1 DGKQ GNG12 ANXA1 ATP6V1B2 PLAU ZC3H12A RMDN3 VASP TES FST PLIN3 TNFRSF10C ESYT1 C22orf23 CYP24A1 KLF5 ARF4 MICAL1 AEN RPL13AP20 MSN ASPHD2 PI4K2A VOPP1
SEL1L3 CDC42EP1 MSC NECAP2 BUD31 LGALS1 SLC3A2 PTPRH CLIC1 LOXL2 SARS1 GPRIN1 CCN2 FICD ULBP1 FRMD6 IFI16 SLC7A5 DAW1 TRIM21 SLC7A11 SEC61A1 WDR4 LRP10 P4HB
RTN4 MFSD12 SLC1A5 TTC9B PXDN PNO1 AP2S1 GARS1 OAT MAFF SHC1 SGK1 NCLN BCL10 RRAS2 PPRC1 MYOF CAMK2N2 ITGB5 ARPC3 SYT1 TMEM171 CAP1 ACTR3 TOR1A
HRH1 PPARD EVA1A S100A3 CAPN2 STK32B LIPG TRIM25 CTB-50E14.5 LRRC59 ITGB1 APMAP SNAI1 BAX CFAP300 PAPSS2 CTTN WNK4 RHBDF1 CREB3 TXN TRAM2 LIMA1 CLPTM1L EXT2
AP5Z1 PHLDA1 VAT1 TWF1 UGCG PSMD2 MSANTD3 DLX2 RELL2 SLC52A2 TRIB3 RAB5C ADAM9 VAX2 QPCTL CRIM1 MMP17 GFUS TOR1B SGMS2 TMEM255B ARHGEF2 NAT9 MYL12B IKBIP
ADM2 SBDSP1 SUSD1 OSCAR DDAH1 YARS1 RCN3 MICAL2 PDCD1LG2 ELF4 TMEM268 EBNA1BP2 PES1 BCAP31 RAC2 ATP1B3 TIGAR CMKLR2 RP1-199J3.5 ANO10 MTCL3 ZDHHC12 CCL7 ERN1 ITPR3
RUNX1 FOXL2 DDX21 ITGA3 GPRC5A GDPD5 ARPC1B THEM5 VKORC1 PDIA5 RRBP1 AFAP1 NIBAN2 TM2D2 SLC9D1 RGS20 SLAMF1 RAPH1 RAI14 DHX37 SLC66A1LP CCL20 CSF3 JOSD1
